Organism: Drosophila melanogaster
Source: FlyBase gene groups

Members (3):
- Traf-like (TNF-receptor-associated factor-like)
- Traf4 (TNF-receptor-associated factor 4)
- Traf6 (TNF-receptor-associated factor 6)

Gene group: Tnf receptor associated factors (TRAF)
Identifier: FBgg0000115
